Kinase: GSK3B (glycogen synthase kinase 3 beta)
Organism: Homo sapiens
Source: KEA3, prePPI library
Content: binding partners predicted by PrePPI

Interacting proteins (4164):
HIPK1 PSMA3 TRIM24 REPS2 GLO1 ZNF599 EZR RASA2 EDEM3 LCORL PRKX ANKK1 TANC1 ZIC1 PXDNL FN3KRP HGF AMH ZYG11B KLF1 FRMD5 KRABD3 YWHAB EPHB4 PRKCG
CANT1 INTS14 EPHA8 CCNT1 ZNF701 SGMS1 SBK3 UBE2D4 IRF2BP2 HK1 APBA1 PRDX2 CWC27 ITK PSMB5 EXOC2 AHCYL2 ZNF184 MVD CUL2 TAOK1 ARHGEF11 KIF5B OXTR UBXN7
SYNE4 NSFL1C PRKAG2 IRX1 SBK2 NXF3 CDH1 PMAIP1 CD1A CAMK1D ATP6V1D PRKCE MASP1 HOXD1 PLA2G1B DDX20 STX6 TUBB3 ANKS6 PLK1 DOCK1 EXO1 B3GALT1 PML TNFSF15
GTF2H2C STK26 EPS15 CEBPA HEATR1 SNX4 DHX34 P2RY2 TLE3 RRAGC TIE1 RALBP1 CFB CCNB3 LACRT DNAJC14 ING3 GPR39 RHOC SH3D19 ZNF514 SREK1 BAZ2A CD44 RSF1
ZNF304 ARCN1 CAMK2D PTPRG CASK G3BP2 CSNK1G1 G2E3 RPA2 GULP1 NUFIP1 HECTD4 INPPL1 DCAF6 NOL9 SRI ZFYVE16 EPHA1 ACTR3C ZNF233 DNAJA4 FRMD1 PBX1 CDK20 TAPBP
COG8 PIN1 RTEL1 RBPJ ESR2 MEIS1 DMTF1 RNF19A ADRA2C PKP4 C2CD5 ARHGAP5 RAN GAS2L2 NUP35 DUSP5 TCIRG1 ZNF548 PIK3R1 BMP2K EHD4 ATPAF1 EIF2B5 STK17A GTF2F2
KATNB1 DENND1B VIL1 UBR5 HIPK4 SPRED3 USF3 KIF1A EPB41L3 AP2M1 UBR4 MAPK13 RPAP3 RPS3 PNCK EPM2A ATP5F1A VRK1 ZNF845 ICMT DCTN2 NDUFV2 KIF19 SMAP2 DLST
PSIP1 RBBP4 ASB10 PSMA7 CREBBP RBAK GRPEL1 CIDEA ATF1 PRSS2 ZNF224 GRID2 TAF4 LBP PSMB1 ATG3 MRPL47 SRRM1 BMS1 ANKRD11 RAB4A FZD9 UBA3 IFT54 DUSP29
AP1M2 GFPT1 CDKN2A R3HDM1 MCTP2 PHF21A CAB39L IL20RA TRPC4 CRTAM PSMD11 CSNK1E CC2D1B KAT6A ARIH2 ANKRA2 FZR1 HK3 IGSF3 VHL WDR5B THOC7 DYRK1A HR ARHGAP26
RNF4 COPS8 APLF ZNF106 UTRN PI4KA RAB1A ZNF605 KDM5C AP3M1 IQSEC1 TPPP FGF3 COQ7 IDH3A MYH11 SMYD1 DKK2 STK38 ARAP1 BUB1B ATP6V0A4 GRB14 CCNH CCNB2
SNX17 CPNE3 MAP3K13 HRAS PSMB8 KLHL1 MAST2 OSTF1 PPP1R3D RBM17 DGKH BRIP1 ANKS4B STN1 PPP5C NEK8 SNCA ZNF26 GYS1 RPS6KA6 PNPT1 DVL3 LNX2 KIF5C ECT2
STAT1 GNAO1 MTF1 EPHA6 SEC13 HLX CTNNBL1 UGDH WDR47 BARHL2 LYST FGF12 TRIM37 H2AC6 DYNLL1 NHLRC2 COPZ2 SCAMP5 ANKRD1 CNGB3 PHACTR3 DUSP3 H2AC12 RAD23B STX19
CNST IL13RA1 FBLIM1 PKDCC MAP3K21 STX7 SETDB2 BZW2 MAP1B CACNA1C EMX1 RCOR2 KIF16B CHST11 AKT2 C1GALT1 ANKRD28 VEGFB SACK1D NEK9 RIMS2 DLX3 UNC13B YOD1 MYO3B
BRD2 NEK10 DUSP13B PLXNA3 KIF1B SANBR NDUFS3 RAB11FIP1 VPS26B RASA1 ALG2 PSMD4 TJP1 KIF3A DUSP23 AMMECR1 EML5 ZNF746 RUNX1T1 FRAT1 FUS TLK2 PYGB LMO7 DCLK2
GNAT1 GATA2 RWDD4 NFATC3 CDK17 CARNMT1 ARL1 RBM22 KMT2C RIPK2 SMAD6 PPIL4 PLEKHA8 EIF3F RBM7 KCTD1 ACTR10 CD2BP2 HERPUD2 NEK7 LIN28A GALT ERC1 OXSR1 ATP5F1B
UHMK1 SIX5 SLA ANKRD37 ZNF585A TEX14 HLA-A DDX46 RCAN2 NR0B1 SCMH1 MAP2K4 SORBS1 CHMP3 PRKACB TNRC6B IRF4 GDNF ARFGAP2 TPBG DOCK8 PTK6 PRKAR1B MAP1S HLA-DQA1
DYNC1I1 TOMM40 ZNF311 ARL8A SLC25A44 ZNF765 ANKRD9 CSNK1G2 CAMSAP2 CHRNA4 PTGR3 EHBP1 MKNK1 CDK6 CYB5A MARK1 ZNF616 FOXO4 STYX EDF1 BCKDHB PRSS1 TERF1 DPF1 IL17RA
RAB9B ISX USP45 TRIB2 CAV1 ASB1 SMURF1 UBXN6 MAPK9 SYK AKAP6 MAP2K3 FLT1 MYOCD PTCD3 SRPRB UBR1 SEZ6 FOXM1 RPS6 GLRX2 ZNF552 COLGALT2 RAB8B MAPKAPK2
NHERF1 IRX3 ARHGEF9 NGEF NRBP2 PSMC1 MAP3K10 ANK1 RGS4 PCBP2 MYLK4 ADNP2 UBE2G1 CEP120 ARPC2 BIRC3 DNAJC19 DZIP1 NEK6 PIM3 ATP2A1 FRS2 DYRK2 CWF19L2 TLK1
CDKN2B TAF1 FRAT2 H2AC11 HAND2 ACVR1C INVS ZNF623 ASB18 LUC7L2 FAR2 ITCH ARRB1 KCNV2 PIK3C3 TBK1 BCKDK SH3YL1 HAX1 PKM UBE2C SPAST H2AB1 BEX1 HTR1B
C1GALT1C1 SEMA4G KPNB1 PRPF39 DHX36 GRAP2 NAPB ZNF283 UBE2A CLTC RPS6KB1 CSTF2T ADRB2 HSPA4 ADCK1 TMF1 GUCY1A1 RPF2 MYCBP2 PTP4A2 KCTD18 PF4 ZNF347 NECTIN1 DUSP21
POTEM NOTCH3 TENT4A PTPRF RBMY1E MED24 GAPVD1 KBTBD2 BAG4 KIAA0319L SCYL1 KCTD10 FRMPD2 NR2C2 H2BC13 MAPK7 SSR1 HDAC6 SNCAIP ROS1 SLC8A1 FOXA2 ADAM22 TRAPPC3 NRCAM
PPP1R14B BTAF1 HECW2 TOX4 MYH14 TRAF5 U2AF1L4 ARHGEF12 RAB6A PGAP1 GRB2 ATP7A GCK ZKSCAN8 RLF SLX4 SOCS4 ZNF284 BCAS3 FGFR4 MEX3D INF2 ARAP2 SBF2 CNR2
PGLS SLC16A4 ATP6V1E1 CIT HLA-C ASB3 TKFC WNK1 GRAPL EEF1A1 TLE4 TP53RK ZNF84 ZIK1 PTK2 UBXN2B TRIB1 HINT3 YTHDF3 PKNOX2 MADD ANKRD2 DNM1 KIF13B PDSS1
SOX2 VRK2 TGFBR2 BRCA2 CAMK2G H1-2 PRKACA TRIM8 COPS4 PLEKHG5 FOXN2 PEX5 AREL1 CLASP2 GCGR DNM2 POTEI BCAR1 PAPOLG RAD9A PELI1 PAAF1 FAF1 RELA BRSK1
FBXO42 PIK3C2A CCND2 RHEBL1 FOXJ1 POLR2A ZNF253 PLEKHA7 PSEN1 RBMS1 CCNF INPP5D NEDD4 PCLO EXT1 GRK1 RAB33B ZNF615 LIMA1 RAD21 ABTB1 FBXW4 RNF144B LMNA PLCG2
ZFPL1 GIN1 MPPE1 CSNK2B PTPN12 SOWAHD ELP2 KLHL27 VCP ATF7IP NFYB REPS1 CDKL3 KLHL24 VDAC2 ITGB1BP1 TEC NFYC BRD3 SUGP2 PRKAR2B CDC42EP2 DDX18 TNFRSF18 SDHAF2
FXN ITGB2 USP13 CHMP2B CABYR ZNF559 VEGFC SMO RHOT2 NFE2L2 SLC4A1AP MST1R ZNF507 ACAP2 CCNI ARHGAP6 H2BC12 TTC19 NXF2 RICTOR TESK1 PMS2 AGGF1 RUNDC1 ZFYVE9
APOA1 WDR1 HSPA8 ASB9 H2AC21 GNA13 ZNF823 EIF2S1 LRRK1 MINK1 MEIS3 SIK3 STRADA SDHA TSNAX RANBP2 NGFR ITGA6 RAC2 IKZF2 FNDC5 TOMM34 SOX7 WWC3 DMBX1
MAPK8 ATP6V0A2 TDG CNTD1 IL7R APBB1IP GAS7 ZNF354A PRKCQ KALRN SOST OCRL CDK5R1 SDK2 WNT1 RSL1D1 BTBD7 DEFA6 ZNF516 CAMK2A ASB4 COQ8A LDLR EML6 ADO
RAD18 STK39 RAC1 MAPK14 TRIM25 PCMTD1 TTC39C PANK1 WSB1 FOXO1 NUP42 PSMB6 KLF4 CERS6 ERCC4 TTC17 ROR1 ATP6V0D1 SIK2 ANKFY1 ZNF205 ATG5 CCNP KANK1 APPL1
RANBP3 LRPPRC PSEN2 PPARD GRIN1 STAT5B MAPT KIF4A IVNS1ABP ARRB2 PHF20L1 HEXIM1 STK31 SNX29 KIN MAST3 ZNF564 NIBAN1 NRBP1 TICAM1 UBE2E1 ZNF571 USH1G SENP1 STAT5A
ULK3 CCNYL1 HOOK3 HSPD1 TERF2 TGIF2 SNX20 BECN1 RPL36A TSG101 SH3GL1 IL3 FRMD4B CHD6 ZNF91 ATP5F1C FHOD3 HOXC8 CHD4 MFAP3 YY1 FRMD7 GALNT1 KLF2 RNF126
ANKRD7 KLHL4 ANGEL2 TUBA3E TXNIP ANKRD52 GDAP2 RELB PRKG2 YBX2 JUN TBCB LSM11 TMPO BROX ZNF416 STX5 UBE2Q2 EPS8 TBC1D15 EIF4A2 MDM2 USP33 CD3E XAB2
SUCO POLI TRIM28 LHX3 ATXN3L MECOM POMT2 MITF PPIL2 PCDH12 ZNF169 PARN APBB2 ZNF235 NAA50 ANAPC2 TBC1D13 TRAF4 ZKSCAN1 PEAK1 TPT1 VAMP7 EVA1C MAGI2 ZNF33B
SYTL5 DELEC1 RNF44 ZNF793 SELENOS ACTR8 ADAM10 SRP19 GMIP CCNK SHC1 ASB8 CYB5R4 EEF1G ZC3HAV1 RREB1 GNB2 MKX HMGXB3 ZNF562 AGAP1 ANKRD36 SUN1 ETV1 LCK
VTA1 TACC3 KAZN SSRP1 PSMD6 DDIT4 ACVRL1 STK3 TAB2 XPO6 MAP2K1 PWWP2B PKIG OPRD1 GNMT RALA IRS1 CCL11 SHPRH MYBBP1A LRP4 TUSC3 HLA-DRA SRP9 PAX7
ANKRD30A TIMM50 TMEM62 ARAP3 SHC3 ARHGAP31 MAP2K2 ARHGAP18 ZNF527 FNDC1 UCHL1 CYCS KAT8 TUBA4A RAB40C MOGAT3 ELP1 MICAL2 PDZD8 COPA ILK SKIL YLPM1 TPR HS2ST1
ITSN2 BCORL1 RPS19 MC4R NRF1 TPCN1 ESYT2 PHKA2 KPNA1 POTEJ ARMC8 UBE3A SRSF5 CDX1 MARK2 PLEKHA2 MAPK11 RPS2 AP1S3 FGF10 PDLIM5 SNTB2 DHRS2 NBEAL1 UTP15
SLC25A12 PDK3 SGK3 ZNF227 HNRNPA1 GTPBP4 PROC ZNF529 CTDSP2 SUCLA2 DYNLT1 RASEF H2AC4 MTMR14 DEDD SIK1 FBXO9 RCOR1 GABBR2 RPL11 CBFA2T2 BFAR ZNF140 SMAP1 MYRIP
DIPK2B CDKL2 ZNF320 CDK9 EIF3M NCAN TOM1L1 SIX2 WNK3 PALLD ZNF420 NPR1 CBFB ANKRD13A RPS6KA5 RSKR SETX DNA2 PDP2 DGKD EPHA3 TBL1XR1 TANC2 CDC7 HLA-DMB
CBLL1 PPIF NVL PEBP1 LIMK1 PLK2 ZNF766 WBP4 IL6ST LCP1 PTCRA DGKQ SKI SPACA3 CHERP LHX5 DEK HMGB1 CANX ATP6V0B SHD CCNJ SCAP RUNX3 CDH2
ADAMTS9 SPTBN2 MRPS18B SNX14 DEPTOR KPNA7 BRD10 ZNF418 ADRA2B MORC3 HOXA5 ENO1 RAB12 IRF2 SAMD14 MIDN PTP4A1 SIAH2 RAB4B ZFP69 RET SIN3A SF1 ITLN1 PPP2R2A
MCFD2 H1-3 RABGAP1L KCTD15 EEA1 NUCB2 SBF1 EGFR NXF5 FLT4 TXNL1 STX16 MAP4K3 NR2C1 MBD5 DR1 CDH4 CPSF7 GYS2 MYOF CSNK2A2 PRKD2 KCNK4 SQSTM1 TGS1
ZNF777 SYTL1 SLC30A1 COPZ1 IGF1R ZNF17 IL17A ZNF675 TUBA1A PPP1R2 SP1 CTNNB1 IPMK CLEC7A ACTR2 PARD6A HOXB9 TRIM46 NFKBID IL31RA ARFGAP1 BRIX1 RO60 PPP1R15A BTK
ASAP1 AAAS PACSIN2 FEN1 HIPK3 KCNN4 RPL36AL UBE2E3 STK11 ZNF337 FURIN MOGAT1 DRD5 UBE2D3 MEGF8 RFX6 CKAP5 ACTN4 EHD1 CAB39 PTPN1 TTC28 CEP57 HNRNPD AGAP6
TUT7 NOL3 ADCK5 GSK3A ZKSCAN7 TRIM13 DHX9 ADCY9 HOXD3 INHBA PIM1 MAU2 AGAP2 IRX5 SEZ6L POLR2B RFC2 DOCK7 CCNG2 TLE2 MARK3 IGHM ALX3 TRERF1 SAP30BP
CLIP3 DRG1 FRZB CDKL1 TP53 CDC27 FOXK1 RAB1B DHX37 PHAX FEM1A DAB2IP CCNQ PINK1 ANKMY2 DRG2 CTNNBIP1 WT1 EDA NUDT4 SSH1 ZNF425 ELOA NDFIP2 RAP1B
VPS25 EP300 NDUFA2 RASSF1 FARP1 CLK4 BLM SF3B1 DVL2 DTX3L FAIM MAP3K14 DGKZ NRARP CHCHD4 RAB3C SMCHD1 HLA-DRB4 DZANK1 INTS2 TENT2 SGK2 RBM28 PDE4C DGCR8
NR4A1 SMN1 ABHD17C ZNF263 TTC1 KLHL20 SOX9 FOXA1 KANK4 SPEG R3HCC1L STX4 ISL1 RBMY1D GNAS LYAR CHD3 ZDHHC17 AIPL1 CAMTA1 CCNT2 PKN2 PSMD13 CILK1 UBA5
KIFBP TAF8 DBX1 PLS1 UVRAG CDK16 DAP DIPK1A RBBP7 PARK7 PLEKHF2 GORASP1 NABP1 ATRN SORBS3 CAPG EIF2AK3 ZNF383 FGFR3 DSTYK PDCD6IP CD40 NEIL3 APP RB1
RBM25 EIF2AK4 TNKS2 MIER1 HFE PSMD1 CDC20 OS9 HMGB2 CSNK1D TOP2A STAMBP ARHGAP10 CREB3L1 DCAF12 VTN ACAP1 MYO5A CHRNA6 NFKBIB KIF2A TEK STX17 PCGF3 NOVA2
H1-0 SNRPE METTL9 PAFAH1B1 SIAH1 PYGO2 MOK NTSR1 PDGFRB PLS3 CTNNA1 ATP6V1C1 ZNF546 H2AC18 CERS5 ZNF135 SMG6 MTMR7 LIG4 MYH10 TRAF1 MIA3 FZD8 PSMD8 YWHAQ
AURKB FCHSD2 USP42 UTP23 TAF6 HUS1 TSSK4 ITGA5 VPS26A HNRNPU PMS1 MUSK CCNB1 KCTD6 FGF8 ING4 ZFP82 RBM5 KAT7 UQCRB PRPF19 PLAA HTATSF1 HMG20A MAPKAPK5
PHC3 PLEKHA3 ISYNA1 PHKB DNMT3B TUBB1 GPR155 HSPA9 CELSR1 ERO1A MYRF UFM1 CREM FAM124A FBXW11 SDAD1 TOGARAM1 CSNK1A1L DVL1 BCR E2F3 ZFYVE1 NFE2L1 TNKS FUT8
NUDT12 MAP4K4 RARA GSN CAMKK2 ZKSCAN3 ZBTB44 CCNJL ASB16 PPP4R1 PDE3A THY1 SACS FLI1 FEM1C UBE2N DOLPP1 PEX14 HMGXB4 SEC22C HBP1 ITGA2 CHD9 H2AC7 NPHP3
CDC42EP5 PTPRU RBBP6 AGAP5 ACVR1 PSMC6 VENTX CRYAB GTF2E2 MFSD6 PLEK GLIS3 MPP4 PPP1R16A SETD2 LIN7C ALK PDE8A MAP1LC3B2 TRPA1 PSMB9 RPS6KA2 FZD5 U2SURP RNF38
SUCLG1 RALGAPA1 PDE4B ZNF133 ZNF443 NCK2 UBR3 CAMP GABBR1 CDC42 POT1 PSMD14 NUP133 ZNF318 PSMA1 NUP160 CDX4 BAZ2B ANKRD55 IL1B ZEB2 ZNF20 BRSK2 MASTL ALG3
ZKSCAN2 TBC1D19 NCSTN MPP7 SCUBE3 CDC16 SOCS6 RAD17 CLSTN3 DUSP28 HOXA2 RABL6 MAGI1 BMX STRN PPP1R2B ZNF624 ARID2 RBPMS STT3B RBM14 ESPNL ANKRD50 SOCS1 SPICE1
ACTL6A DUSP2 WEE2 APC2 CEP41 SEC16A CRK NECAP2 URI1 ZNF721 ANXA2 DEFA5 NRDE2 GON4L ATP5IF1 TRAF6 CD2AP ADAM9 AGAP4 RIOX1 ADORA2A COPS2 MBNL1 NEMF MATK
ARF3 RAB21 MRPL35 UNC13A TBR1 TCF7L2 ASAP2 BTRC ARF4 TRAF3 HDAC5 EPHA2 UBE3B SLC12A2 CUL3 SAMD1 PRKAA2 RHOB ANKAR NKX2-5 SON WNK4 RAB22A DUSP18 STRAP
VSX1 TRAF2 RNF157 RASSF8 CRIPTO MPP1 PIM2 TNFRSF4 MCC YWHAH PHB1 UBE2V1 MBTD1 AGFG2 IRF2BP1 ZNF462 RAB5B TUBB4A TRMT1L BRF1 DYNLL2 NAA15 SFRP2 CCDC47 USP16
BBX CUL5 ARHGEF37 ABI3 BRD7 NCOA2 NFE2L3 PXK ANKRD18A AHCYL1 RBMY1A1 GATA4 ACTL6B FGD4 ARHGEF26 USP6 NFKBIL1 FGF17 RPE ITPR3 SUPT6H ZNF333 PYDC1 KREMEN1 AP2A2
RPS6KC1 STK33 LIF RRAGD API5 B3GNT7 SMARCE1 SOCS2 BCL6 PROP1 MAPK12 MECP2 GLI3 SEH1L STX1B PDK4 SYNPO2L STK36 MID1 NPAS1 CLPB PLEKHB2 SH2D3A RNF115 INSRR
RPS15 MAMDC2 ARPC5L RAB37 P4HA2 AVL9 MAP2K7 RPS4Y1 ARHGEF2 KDM2A ERCC8 PTGES3 ZNF407 NDUFA10 MPPED1 UBB FUT6 FCHO2 ITSN1 TENM4 BCOR BAIAP2L2 ZNF778 N4BP2 MTPN
KIFAP3 ATP2A2 RCAN1 GTPBP2 TMEM14A SRMS CUL4A NPY2R HERPUD1 PXN FAT4 ELK4 SPTA1 ZNF585B ZKSCAN5 RNF6 ABRA NET1 PRMT8 RECQL5 WDR19 SRPK3 GPS1 DRD3 STYK1
FARP2 MAPK8IP2 RBMS3 SNRNP200 ABHD13 CIITA CTH WDR20 FGD2 ELAVL4 RBFOX1 PMM2 CD6 ZNF841 VAV1 CREB3L2 MEOX2 RAD54L TRPC1 KBTBD7 UGCG WWP2 TTC21B VPS26C RARB
GGA3 RAB3B DUSP12 ZNF544 CAMTA2 TSC2 DNMBP CCNL2 CSK ZBTB24 FYB1 ZNF268 ZNF182 PSMC2 SEMA6D AFDN SPAG9 RBM41 FOXN3 ZNF107 TBCK WAS RABL3 CCNC SHARPIN
ZNF587 SCYL2 PTBP3 KRAS H1-5 TSSK3 DBN1 BRF2 CREB1 ASB13 GALNT5 EHMT1 DAPP1 HLA-H ZNF18 NCOR1 ANKRD29 FUBP3 TOMM20 PTN CCNA2 WDR5 FSD2 PTEN RPS6KA1
NPY5R RBM8A EIF2D PRSS3 ATP6V0C NAA25 SPTAN1 GEN1 TSSK1B SKA2 PSME3 STMN3 PPP1R27 RNF31 PSMC4 KANK3 ZNF25 PPP1R12C KLHDC4 SARNP ZNF101 CHUK RAI14 ACVR1B CERT1
AGL MARK4 MAPK8IP3 MDH2 USP4 UBTD2 RNF7 PSMA5 ZNF440 SPOPL LMTK3 RAPH1 FCHO1 TUBA1B NOTCH4 FER CSGALNACT1 ASCC3 STX1A PPIP5K2 FAR1 PDPK2P CAV3 STX18 ANKRD33B
STAC CSF3R SPOP MBD4 RIOK2 KDELR2 ZNF225 CDK5 LLGL2 NDUFV1 SUGT1 USP47 TXNDC15 REC8 PI4KB CAMK1G RAB23 RAB7A ACLY KAT6B SDHC NDUFS1 ZNF7 NCOA5 PBK
ZNF354C PAK2 SIGIRR ST7L PROX1 PPFIBP1 ASH1L ZNF2 AKTIP MIF CEP20 PGLYRP2 CIBAR1 VTI1B TUBB8 NCF1 USF1 ZNF419 MESP1 HS3ST2 DIPK1C CDK7 DUSP14 ASB2 NCKIPSD
THOC2 RNF145 MBD3 VPS4A MIS18BP1 TNF GTF2I NSMCE2 BRCA1 EPHB6 ANAPC7 COLGALT1 LIFR ABCA2 IKBKG ADD1 STK32C SAR1B CYBB ZCRB1 MPHOSPH8 EIF2A DUSP11 PPP2R1A WDR44
ARK2C ATM FAM193B TRAK2 WDR33 PRDX1 ENO2 DPYSL2 FOXJ3 NFKBIA PCBD1 GLYR1 PLEKHG3 ARX GRAP PPP6C FRRS1L COPB1 ZNF229 BRD9 TTBK2 SENP7 RASGRF1 RGS7 NOG
HSPA5 HNF1A NOTCH1 STX2 TCF25 KREMEN2 PSMA4 AP4E1 ESPN ARHGEF17 AP5M1 ZNF785 SOX4 HLA-DOB ZBTB1 ZNF470 ADAP1 PLEKHA5 MAGT1 ZNF614 SMARCC1 AXIN1 HTR2B MAP2K6 SMPD3
MNMIP1 PLA2G6 CHRNB4 ZNF248 AQR ANKRD12 AKAP10 SMAD1 DNAAF2 ZNF256 KTI12 HECTD1 DEDD2 CLIC4 SEC61A1 ANKEF1 RPS4X RBFOX2 EDNRB PLCB2 ARHGAP17 NDUFS6 COPB2 HTR1A ZPR1
CD27 CDKL4 EXOC8 DRD2 SH2D4B TBPL1 DBI TNFSF14 RWDD2B CSTB VIM TOB2 NCBP2 DDX39B STIM2 AGER VPS37A CRLF3 NTN1 EPN2 CDKN3 HCFC2 H2AB2 CPS1 SMARCC2
ZFP28 BMP4 EP400 MAP4K5 SHANK1 MAPK10 EMC2 AP1S2 SATB1 FGF6 NAPG ZNF613 GEMIN2 IDI1 SLC30A6 PSMA6 EXT2 KAT2A MTMR8 AQP2 MED1 ACHE SCFD1 TBC1D22B GABPB2
CACNA2D4 SCYL3 GALNT7 PDK1 PC RPRD1B TIMM44 TNIK TMEM260 ZMYND8 DAPK3 ARFGAP3 RHBDD1 TTLL5 STUB1 RBM15B LEMD3 EPB41L4A PSMD7 TRPM6 SCAF4 UNC13C NOTO ERMP1 CDK13
IPO7 BIRC5 COQ8B STAP1 H2AX TES TGIF2LY CDC37L1 FAM120B KATNAL1 NUMB LBR ZFYVE26 SOX17 DYRK1B TLR4 PCBP1 FYRD1 SEMA3F KLHL12 MOB1A MCL1 ZNF627 NKX6-3 HIPK2
EPB41L5 CHMP5 MITD1 SUMO1 ANKRD6 PLD2 NUAK2 HDAC1 KLHL28 CDK19 ATF4 DDI2 SNX12 DOC2B FNBP1L CASP8AP2 PPP2R5E RAB28 SEC61G RPH3AL GIPC1 FKBP14 ULK2 IGF2BP1 NFX1
B3GNT8 DESI2 LYVE1 VPS36 NOX1 SMAD7 HCK NUP214 PPP2R5A HDLBP DENND4A SESTD1 INTS6 GUCY2D PDK2 RPS6KB2 RAB11FIP2 TRRAP DLG4 SRPK1 RBM42 CDK14 AGAP3 ZNF212 TUBB6
IKBKB MAP3K20 ABTB2 MSN PPARG TXK PRRC1 IRAK3 ATXN1 ARHGEF28 DNAJB11 ANKRD13C HOXC11 REST TOM1 GNAL ASNSD1 RTKN RAB2A LIN7A POTED INSIG1 FUBP1 NPR2 F2R
CDK18 DDR2 XPO7 LTN1 NOVA1 LATS2 FGD5 DLX6 KSR2 DCAF7 SDE2 CDK4 PPWD1 TAB3 SNX22 TMED8 ICAM1 CHRFAM7A ZNF763 GLS INPP5K NR4A2 CDK2 TBC1D5 KCNQ1
ANKRD36B MIEF1 CENPB AXIN2 MCTS1 DLX1 ZCCHC7 UQCR11 PSMB4 VPS16 SEC22B ZNF621 HHEX ZNF566 FAM13B CUL9 MAPK3 ZNF430 MGA TACR1 UPF3A SRSF6 PARD3 KIDINS220 PEX7
UNCX TOM1L2 CRACR2A DDR1 RIPK3 PAPOLB PGGT1B PPID JAK3 PTPRA FKBP6 NKX2-6 DNAJC15 RNF5 TNNI3K MAST1 ALKBH8 GNPNAT1 PRKAA1 GGA1 CALCOCO1 RPS6KL1 KIT PRKDC HOXC6
CTSB ZNF251 USP7 ARHGAP4 ACACA ZNF549 EPHA7 DYRK4 TBX6 GLRA1 ZNF471 ARID1A SYT7 SPRED1 SCIN ANKRD24 MALT1 PHF20 ZNF180 CELF4 FGR EYA1 GBF1 SLC30A5 TUBA1C
PARP4 PRKACG SOX30 PPP3CC INTS12 OSBPL9 CELSR2 SDHD ZNF490 PMM1 SNX15 NOS1AP PRKD1 MLXIPL DRC9 INSR VRK3 HSF5 ATG7 PPP1R16B CEBPB GNB4 ZNF652 ENTPD5 MLLT1
UQCR10 SFPQ OR1D2 MLEC PSMC3 CHD8 SPTLC1 TRAPPC6B MAPK15 FAM135A POLR3C PRKAB2 PHLPP1 OSBPL11 DEPDC5 CSDE1 EIF5B IKZF4 CAMKV PDCD4 HSP90AB1 ZNF37A ZNF782 AMFR FAF2
RPIA ANKRD35 IP6K3 RRM2B CMTR2 ZNF517 ITGAV ZNF790 RPL15 MKLN1 HOOK1 LYN YME1L1 ZNF41 PRKAR1A BPNT2 HOXB1 FIP1L1 BMP1 UBE2H TNS1 APPL2 BAG5 MLLT3 ANAPC10
UBE2B UBE2D1 ZBTB35 MUC1 ACVR2B NOTCH2 CD1D ZNF439 KLHL5 PEX2 PEX1 STAC3 BTBD10 ETNK1 PEX6 SGK1 IQGAP1 DEAF1 AKAP11 SECISBP2 XRCC4 IFNAR1 MIDEAS FOXC2 OTP
ZNF223 PAK4 ZNF577 AASDHPPT TRIO CDKN2D PACSIN3 NR1H2 TAF3 GAB2 EIF3C UBE2J2 NCOA3 BICD2 SOSTDC1 GSC SOCS3 ARFIP1 CHEK2 GRB10 DUSP22 PPP1R3B FNDC4 GUCY2C TRIP12
H1-1 DCAF1 GTF2H3 H2AC14 MORC2 SPTBN1 SHH TDRD7 PRAG1 ANKRD34B DENR NDNF PDE7B SPART PLPP3 CEP43 IFNG SMYD2 ENY2 DPH5 UBAP1 YWHAG ANK2 RUBCN VPS4B
EXOC1 GAK IRAK4 HSF1 L3MBTL3 ZNF606 DDX39A HERC4 STK32B DUSP7 ZCCHC14 RAB26 AJUBA CAPN10 CRKL LEF1 ZNF75A AMHR2 ABL1 SLC30A9 CLK3 UACA EPS8L2 TRMT6 RAF1
INTS6L CCNA1 MAP3K19 BAG3 MTMR1 ANXA1 VPS29 EMC1 KCNK9 RAP1GDS1 ZNF230 SEC62 NEK4 CENPE ASCC1 PRKN ANKRD13B PKN1 AIDA CNKSR3 DNAJC1 TSN ATMIN ZNF551 STK40
ZNF486 NDUFA9 PTPRE ZCCHC17 JMY FES NXT1 BBS2 ERBB4 ZEB1 JARID2 NUP107 MIER3 HCFC1 KPNA5 ATAD5 RFFL COMT WIPI1 ESR1 ZNF160 SMG1 RAB10 SEC23IP YBX3
MTX3 RAB2B METTL16 STK25 CRYAA PLG ZBTB33 YWHAZ OGDH MAN1A2 ANKRD63 DYNC1I2 FRMD4A POLR1F GFUS SHANK3 TTF1 STK24 MAP3K6 PDE1B SBNO1 KANK2 PLXNB1 UMPS MLKL
CNPPD1 SLC8A2 GART PPP1R15B MYC PDE10A GABPA COL20A1 ANKS3 CHORDC1 RAB29 GBE1 ATP8B1 RBMS2 NKRF MAP3K1 GIT1 SCARF2 ANKRD44 WDR48 CHAMP1 FYN CDKN1B GTF2H2 ABHD17B
PYGM N4BP2L1 TIMM21 PRKCH PANX1 PKIA STAT3 PLXNB2 RAP1A MBNL2 ZSWIM6 ADCY2 NUMBL TSPYL5 NLK RIOK3 ZNF644 ILRUN INPP5J DFFA OPHN1 UBL3 WDTC1 PSMD10 GNAQ
ANXA4 RCOR3 XPO1 PSMA2 PYGO1 DNM3 P4HA1 UBE2R2 GGA2 PITX3 FOXP3 ATP6V0A1 CLEC3B HACD3 H1-6 SHQ1 LHX4 PKD1L1 LSG1 FZD3 ASAP3 ZNF45 TRPV5 ANKIB1 CUL1
PLK4 WDR45B HNRNPC HCLS1 QARS1 STK35 WFS1 SNX1 ABAT SNAP91 MYLK3 NLRP12 EFTUD2 EMSY SH3RF1 ANKRD49 XIAP FGF21 HP1BP3 FADS2B NGF CEP350 FGD6 ATR DNAJC3
TAL1 RPS17 CASKIN1 PRKCD SNX27 CHMP1B CHD2 ULK1 RAB11A KCNA10 AGFG1 PKN3 ZNF689 TBC1D1 IPO9 ERN2 ASB6 ECSIT RPA1 TAF11 ZNF674 GLS2 PHKA1 DUSP10 IRS4
TDRD3 ZNF112 ZFP64 TRIOBP PAK1 ZKSCAN4 ANKLE1 DCLRE1A SNX2 STK16 RLIM FGFR1 ARID4B EIF4EBP1 RYK UBFD1 SNRPD1 KIF3B AIP SUCLG2 RTF1 FLT3 AKT3 STX3 LDLRAP1
ZNF93 SMNDC1 KPNA4 SFRP1 HORMAD1 PPP3CB ZSCAN25 RAB13 LASP1 CKS1B INO80 KDR TRIM23 KCTD17 PPP1R13B TSSK6 DOC2A MAPK6 OBI1 NOP58 SET SMARCA5 APPBP2 ARHGAP33 CPEB4
POGK MAP4K1 STXBP1 ZNF8 HOMEZ STYXL1 GCM2 PPP1CA MAP3K5 ARHGDIA TNNC1 PCM1 TP53BP2 OGT RBPMS2 STAR MEN1 FYCO1 UBE2W UQCRH PFDN1 MFSD8 EPHB2 XPNPEP1 MTMR3
MATR3 NIN EMD NME1 USP36 PLA2G4A RIMS1 ULK4 UBR7 HSD17B4 BMPR2 APC FBXW7 GAPDH SCO1 POTEE ARHGEF18 HOXB8 RPRD2 SLC25A3 QKI PFKFB1 SIX4 WDR7 STK38L
MAP3K7 FAM43B MTOR MARF1 NEK1 PHIP GPT RAB27A POLR2J RERE MEIS2 GSKIP PFKFB4 ZNRF1 GIT2 MRPL45 ARPC1A WDR37 TERB1 ZNF79 SNX19 ZNF641 NKX1-1 SH3GLB1 WWOX
MAPRE1 TTC8 ADAM17 PTBP2 MYH9 TAOK3 CCNE2 IGHMBP2 CAP2 PRKCZ HNRNPA2B1 PIK3R4 ZNF157 ATRX AHSA1 DDX3X NIPBL TUT4 ACTA2 STAM TFG ZNF555 MYO5B ASB5 GALNT2
DDX1 JAG1 NAB2 ZNF12 EPHB1 FBN3 CAMSAP1 FYTTD1 ATP6V1C2 NEK5 ILKAP ANKDD1B PEA15 ZMYM6 BIRC6 HASPIN PPP1CB PPP1R3E PDE7A FNTA KHDC4 RTN4 KLHL42 ADIRF MELK
RNF146 PTER SNX24 MOCS3 AKT1 MAP2K5 MIB2 AP3S2 MAP3K4 PPM1A EIF5A OPRM1 TCF7L1 ACBD3 SEC31A TOMM20L ZBED11 RALB DLG5 IHH ZNF234 DUSP16 NR1H3 DERL3 RAX2
GLRA3 PDE8B TMCO6 ASB7 SOX15 ITGB3 SOS2 RNF141 MARCHF8 CHMP7 PRP4K ZNF267 HACE1 GPD2 ARID1B SYAP1 GEMIN5 PHKG1 TUB DGKE MRTFA NRAP GRIK2 MAPRE3 GPR50
SNX3 PSMD9 ZNF143 MIB1 CDK15 BAX SH3KBP1 RAB6B EIF2AK2 LTBP2 CADM1 NR2F2 NAT9 MOB1B ARPP19 ZNF506 NAP1L3 STXBP5 MFN1 UBQLN2 KDM1A SAR1A MFN2 ANKRD66 ANKRD26
SREBF1 ZFP91 VAV2 CBX1 TBL1X TLN2 GOT1 BHLHE41 CKS2 TMX1 RORA ATP6V0D2 SMYD3 BOC ZNF667 CHEK1 VTI1A ZNF200 DNAJC8 NUTF2 SBK1 ZNF445 TSC1 TTLL1 RPH3A
MAK NME5 GJB5 KHDRBS1 TOMM40L DUSP19 ALG11 TNPO1 ANXA3 ZNF860 CARD8 ERCC5 TRIT1 PITPNC1 ACOT13 RMI1 SEPTIN7 SMARCAD1 KHSRP PPP1R3A EXOSC6 ZFP90 IP6K2 ANKZF1 ALCAM
SPPL2A PFKFB3 PCYT1B PKMYT1 CTDSPL NXT2 RGS22 HSP90B1 USP6NL ZNF846 DYNC1LI2 FRMPD4 BARHL1 CD28 BARD1 NRG1 PRDX3 LMO4 KLHL7 PLEKHA6 CSGALNACT2 NIM1K GTF2H4 IRX2 IGF2R
PPP1R13L HLA-DMA NUB1 GMEB1 F7 RNF11 ITGA7 RAE1 CCNL1 ACTR3 IKBKE MAP3K8 MID1IP1 PCSK9 FZD1 SMURF2 CAMSAP3 ZNF292 ZNF786 PTBP1 ACACB NKX6-1 HLA-DQB1 DDX23 NOL8
ANKS1A BARX1 POU2F1 ABL2 KIF23 ZNF607 DMXL1 LRRK2 CNR1 PRKD3 ZNF565 TUBG1 OGA CSNK2A3 CEMIP2 COG7 ATXN3 BTBD9 MYSM1 KMT2A ZNF567 PLEKHA1 PIK3C2B ADAMTS14 APBB1
HLA-DPA1 TMEM44 STYXL2 FIBP MORF4L1 HELLS RBM48 THOC1 STAU2 NDUFAF1 PRKAR2A SMARCD3 PDE12 ATP1B1 TMX4 NSD1 UPF1 EIF2S2 ZNF148 INS ADD3 LRP1 MMP14 LCOR UBE3C
DROSHA BLK CDK11B KRIT1 ARHGAP19 LRP6 CCHCR1 BAZ1B POU6F2 MPZL1 KIAA1191 SPTB CDC37 PRKAB1 KCNJ9 DUSP6 OBSCN XRCC5 RFC3 PDIK1L ACBD6 NUP43 PDE2A UNC13D ZFR
BMPR1B LPP VAPA CAPZA1 NBAS IRS2 PAK3 ETNK2 UBQLN1 NCBP1 PDHX EML4 SNX8 RIC1 EIF5AL1 KAT14 ZNF879 NCF1B CTTNBP2 LRP3 PIP4K2C PLXNA2 BAK1 GSK3B TCF7
UBE2D2 ERLEC1 CAMK2B RPS6KA3 YWHAE RBPJL TBC1D2B PNKD PDIA4 NEDD4L ZNF264 AURKC PLK5 ADRB3 ONECUT1 DYNC2I1 ZNF431 NDST1 ETV6 TRIM21 POP4 MAPKAP1 PDPR HTT PPTC7
SRCIN1 WHRN AP4M1 NEK11 ZNF468 STAM2 KCND3 IWS1 SMARCA2 ADNP PFDN5 WNK2 TUBAL3 LRP5 TP63 EPB41 BAG1 GRM4 EHMT2 CNOT9 CABLES1 FZD7 STK4 FA2H RGS3
PRDM2 MAPKAPK3 TP73 MMS19 ARAF ARNT TAX1BP1 MBD1 PUF60 DNMT1 TIAM1 KCTD20 CLIP1 LRCH3 NAPA ASF1A EEF1AKMT2 CAT PSMD12 GABARAPL2 HIP1 DCAF5 ZNF764 ATG16L1 UBE2E2
MAK16 RNF169 KMT2E RAB14 KLF5 RBSN ZNF654 PJA2 TLR2 FGFR2 ZNF568 AKAP1 RXRA IBTK ZFX NAA60 TIAM2 DEFA1 ZNF19 BCL3 STX12 ROCK1 DUSP8 XPA PFKP
FAM234B GNAI3 XRCC1 APOA5 THAP4 TRIM54 OPLAH ARHGAP12 JUP CAPZA3 GALNT13 CRX LRPAP1 CCNO PLEKHF1 ERG28 PWWP2A TTK GLI1 G6PC1 YES1 TONSL AXL WWC2 RIPOR2
PSKH1 DNAJA1 BTG1 MYLK2 TLE5 UCHL5 POU6F1 SYT2 JAK1 RNF220 PPIP5K1 PDLIM1 OSM THRA RND3 ARHGEF1 DIPK1B EVI5 FZD10 NFKBIE TAF9 DUSP15 TUBB2A ZNF518A LATS1
NF2 KIF18A HSP90AA1 POU5F1 EIF2AK1 RUFY2 AAK1 CRCP ATF3 ANKRD10 ERCC3 LRRC71 CCDC33 ANKRD42 EPHA5 SP100 PPCS SIX1 SESN2 VAMP2 RFXANK CD1B GRIK5 ZNF816 NXPE3
FIGNL1 ZNF853 LIMK2 CEBPZ MAD2L1 VCPIP1 ENTPD6 USO1 GRM3 UGP2 AP2B1 METTL15 FOXL1 PIK3CA PARD6B FZD6 SNAI1 ZNF189 PPP1CC MAPRE2 RNF139 BAG6 PIK3R2 CDK10 NAA10
DAPK1 ZNF611 PCF11 H2AZ1 NONO CASKIN2 ZNF513 HLA-DPB1 ZNF836 ZNF557 SPTBN5 MAPK4 ZRANB1 ANKRD16 GUCY2F SDF2 RSPO3 DICER1 NEIL1 HLA-DQB2 WWP1 EWSR1 CDKN2C HDX LEPR
HLCS AMBRA1 ZER1 BIRC2 NR1H4 MAP1A SPIN4 ATG10 NADK2 PLK3 UBLCP1 TBC1D23 LRCH1 MTF2 SRF CTDSPL2 ARPC1B VAC14 TLR3 NFKBIZ NAB1 SRSF11 SREBF2 ZNF556 MOGAT2
CYB5B UQCRC1 BRCC3 ERBB2 AR DNM1L BRWD1 CDK3 TUBB4B BAHD1 SAMTOR ZSCAN32 GTF2F1 SLC25A14 MAP3K3 SMC1A PRUNE1 ARHGAP23 MAPK1 ZNF114 NTRK3 CNOT4 CCL26 CALD1 IL4
DACT1 ERGIC2 BMPR1A ITFG2 KCTD3 ARPC5 ANKS1B ZNF680 KIF1C SYNJ1 TRMT61A ZDHHC13 ULBP1 TAF9B METTL13 ZNF709 RAD23A VDR TTC14 ZNF699 PBRM1 PDE4D STKLD1 EIF3A RPLP1
PKNOX1 CLK2 STRADB NUDCD1 UBE2QL1 UPF2 SPRED2 ZNF286A BCL11B PRICKLE1 FKBP1A UEVLD DCLK1 MIEN1 ERCC2 SPTLC2 MAP3K12 SMAD2 ZZZ3 IGSF21 NCK1 GHSR CHD1L CLSTN1 SAP30L
SOD2 MAN2B1 NBR1 DDX24 VPS51 DNAJA3 GRK4 EGLN1 PHYKPL MLH1 ASRGL1 AP2S1 PLXNA4 ANK3 DDX19B IL11 CCND3 RAD54B AUP1 CDC23 ANKRD39 ZNF561 RPL23 PBX3 DPH3
DUSP26 MRPL30 METAP1 RDX TUBB2B ZNF384 PDE5A CCK HIBADH MSX1 ASF1B DLAT KCNB1 CAPZA2 HIGD1A THUMPD3 VPS54 ZNF451 TGFB3 RNF111 DUSP4 ZHX1 ANKRD23 CDC42BPA RAB5A
NFAT5 CDX2 RSPO1 SMAD4 FERMT2 ZNF213 KPNA6 AKAP17A CCNYL3 FADS2 ERCC6L2 ASB14 CPEB3 TRAP1 KDM2B DLG1 DUSP9 ELAVL1 FAM120A CACHD1 TNFAIP1 GRK3 ASB15 PLAGL2 SYNJ2BP
ARID5B EPS8L3 SUB1 SFRP5 ZNF75D PRKCA DDIT3 RNF41 SNTG1 ADIPOQ USP39 CTCF KDM5B EXOC6B POTEF SND1 FGF11 ATP6V1F FBXW2 NIPSNAP2 TRPM7 GNB1 SRSF9 STX10 NUDCD3
PAPOLA PPP1R3C LPIN1 GLE1 HOXA1 CEP170B NFKB1 TYK2 NRAS NKD1 VAPB ANAPC4 ZFYVE28 TRPV6 SEC63 RSPO2 GBP2 BUB1 PGM2 RAB5C DENND5A JAK2 MPRIP VPS35L DSCAM
PROCR DERL2 HDAC2 PHF10 ANKRD40 RNASEL PSAP ZFPM1 SATB2 MLX CPNE7 CXADR BANK1 RPS6KA4 FOXS1 AVP PRKAG1 GAA RPSA NPLOC4 TRIM9 TGFBR1 RNMT ANAPC5 RABGAP1
ZNF700 NDUFS4 CHD1 ABI2 ERN1 CREBZF SIPA1L1 LAMB1 H1-10 ANKRD27 RAP2A NECAP1 FEM1B INPP5A BDKRB2 ZNF649 SLMAP PRKAG3 XPO4 CBX3 CDK1 NTRK2 MYO5C TXN FADS1
MERTK CCNG1 TGIF2LX COPG2 ARID4A AP2A1 ZNF813 ZFP1 ZNF639 DMPK KHK ATP11B ZFTRAF1 NKTR ITIH6 PRKCB RBM45 MTMR6 UBC C5orf63 TNNI3 RIOK1 ATPAF2 PHKG2 SENP2
CAPN7 DKK1 ZBTB2 ZNF177 TAOK2 PABPN1 CRY1 TNK1 SUSD6 SAP18 SNIP1 ZNF558 LARP4 TESK2 RNF185 ROCK2 EPHA10 ZNF175 PPP2R2D SAMD8 PTPRC RNF19B E2F1 CRNKL1 TNRC6C
MIOS SMG5 ANKLE2 KIF14 DMTN CACNA1G ARHGAP11A CHMP2A CCNYL2 LHX8 ARHGAP35 ASB11 PSMD3 CCND1 NCS1 HOMER1 DNAJC13 INSIG2 ATP6V1H DDX25 MTMR4 TRAPPC1 OXT OTUD4 TMEM131
GRK5 HIRA GOSR2 RAD50 SMG7 AP1M1 SOCS5 GABPB1 PTPN11 UBP1 TUBB ZNF81 ARF6 AP3S1 SEL1L RNPC3 ZNF226 PAX4 PIF1 COG5 SNX5 CSAD BAZ1A DERL1 NUGGC
ELF2 MYLK CTR9 DISC1 ROR2 RBX1 CALR DBT ZNF195 PGRMC2 SNX16 ZNF436 CCNI2 ACTR3B PPP2R5B SETD5 SYMPK PTPN4 HERC1 ZNF560 FOXO3 RPGRIP1L EIF5A2 CNOT6L ZNF136
PLEKHM1 KSR1 PPP2CA PDX1 CST6 ZAP70 GBX2 UHRF2 POMK ZCCHC2 MDGA1 ARMC5 CABLES2 INPP4A ZNF426 RTF2 RAB18 RNF217 CAMKK1 MESD CCDC88A SNX25 SSTR5 CAPZB RFX7
TYW3 PTK2B KLHL8 SNX10 CCNE1 NCOR2 SMAD5 RPL24 PSMB2 HNRNPK BAIAP2L1 LSM14B PXDN SYTL3 NR0B2 USP15 MTMR2 PANK2 NME2 ERF TWF1 ZNF619 RBP4 RIPK4 ASB12
LMTK2 BCL2 VEPH1 LAMC3 ZC3H7A MAPK8IP1 SRPK2 ZNF273 PFKM PPP1R12B EXPH5 SNX13 BMAL1 PEX19 TRPC5 CTNND1 CBX5 NOX5 ACSBG1 MTPAP ADD2 ANKRD17 ZMYM2 NOS3 ZIC3
PAK6 QTMAN CHRNB2 YTHDF1 SYTL2 GRK2 CDKL5 NUDT9 RNF216 TLR1 ZNF3 TUBA8 RPRD1A IRAK2 NEK2 PAK5 SYT1 RSRC1 GYG1 SKAP2 KPNA2 CRELD2 CLK1 H2AJ TMEM132A
ARIH1 COBLL1 ISG20L2 BICD1 FRK DIPK2A KLF3 ERLIN1 IRAK1 CDK12 CBX4 ANKRD22 BMP7 LARP4B CTTN ORC6 ANKRD61 RAB11B RCHY1 PDGFRA SEPTIN2 CELF2 AKAP13 ABI1 ARHGEF6
RHOT1 DAG1 NUDT5 JRKL CSF1R SNRNP70 RBM27 ICA1 PPP2CB EGF OXR1 MAP3K2 GNAZ PEX10 HLA-DRB1 H2AZ2 ZNF761 STX11 CBLB RPP14 SIRT1 EGLN3 HSPA4L TAF6L TGFB1
GRIN2B TFAP4 TFDP2 TNFSF11 PIP4K2A ZNF221 PRKG1 FKBP1B MAP4 PCBP3 RAB3A ZBTB20 F2 EPB41L1 CORO1C PPP1R12A CDC14B CORO7 PDIA3 COPS5 CDK8 MKNK2 THOC3 ASZ1 CDK11A
NDUFS7 HLA-DOA MYL6B NAP1L1 TNRC18 PPP1R1A DLC1 NF1 DCAF10 VAV3 CCNY EPHA4 BRPF3 CAMK4 SF3A1 ADCK2 DDX5 SOS1 NAP1L4 SEC22A HSPH1 LHX1 SNX6 PPP1R2P1 DOHH
CSNK2A1 NIFK ANKRD34C LMTK1 ZNF484 SYT9 RAB8A FNDC3A NKD2 SMC1B ZNF550 PAX3 CELF1 SYNE2 IPO5 LSM3 VPS50 AVIL MAP4K2 GTF2A2 DAXX RSU1 CENPBD1P ERBB3 GTF2B
TULP4 RHOQ DUSP1 RARG MAP3K11 SPTBN4 NBEAL2 PALS1 SLK RAB9A RAB35 DYRK3 KMT5B RAD51D SSH2 DNMT3L PICALM UBR2 RAPGEF2 PSMB3 ZNF415 PASK PCGF2 CIAPIN1 CDC42BPB
HDAC3 RPS27A ZNF331 RHOA CAND1 ATP6V1E2 CLASP1 TAF4B SNAI2 THOC5 LHX9 SP7 CACNA2D3 CEP170 RNF168 RBM6 CBLC PTPRM H2AC25 CACNB1 ARHGAP32 TLE1 OSBPL1A HPS5 RBCK1
LAMTOR3 SRSF10 NPM1 TFAM MTDH SPIN1 PDE3B YAP1 MLPH CAPRIN1 MOS HDAC4 WASL CYLD ATP6V1A AHI1 MMUT DCLK3 ANKRD65 HLA-B GEMIN4 ARHGDIB MID2 POFUT3 EXOC6
IGBP1 TECTA TLR7 AURKA HOXA13 PPP2R5C PRRX1 AZU1 TNRC6A R3HDM2 CTDSP1 ARHGAP21 TAF1L RAB3D PTPMT1 PALS2 KIF17 GAPDHS L3MBTL1 MTMR10 SYTL4 GABARAP GRK7 RAB24 SPHK2
SRSF1 PACSIN1 PSMB7 FLNA CSNK1G3 CAMK1 STK17B SASS6 RBM18 REV1 DCTN1 KCNIP3 WDR11 ZNF638 PLEKHM3 ANKRD20A2P H1-4 SOWAHC BECN2 HDHD2 H3-3A SMC3 TIPRL KDM7A CYTH1
SNRK PDPK1 MICAL1 H2AC20 SPOCK3 HLA-DRB3 UQCRFS1 ACIN1 PHF8 CUL4B DAGLA THAP12 PSKH2 MEIS3P2 CDC42BPG OTULIN CARHSP1 BBS7 WEE1 PPARGC1A RAG1 RNF25 PCID2 KDM6A BRWD3
PPP2R5D SKIC3 RAB6C GTF2H1 BRAF BRD4 MET LDB1 RAI1 APEX1 FGF18 NTRK1 NSD3 H2AC1 PIK3R3 FMN1 UBA6 DAPK2 TLN1 DVL1P1 CCAR1 MSH6 EZH1 YBX1 VPS8
CLIP4 LIN7B ANKRD46 BACH1 SORD PRDM16 NEK3 ABR COBL HLA-DQA2 ARHGAP1 SRSF4 C2CD3 TTBK1 HGS CORO1A VPS35 RBM39 WIPI2 GTF3C2 UBE2V2 VILL GRK6 KIF20B BUB3
TIMM9 PPP3CA TBX3 ZNF768 FADS3 PFKFB2 ZNF33A ZNF584 NUAK1 TAFAZZIN DRD1 BIRC7 PSMD2 SFN SMARCA4 GRPEL2 MSX2 ANKRD31 PYCARD YTHDC1 ARHGAP42 ATF6 TRIP6 KLHL41 MAP3K9
KIF13A TNK2 GOPC LTBP3 WDR45 PLXNA1 SMAD3 TBP SRP14 SLTM ZNF540 RECQL RSPRY1 TSSK2 AP3M2 SWT1 GABARAPL1 DDX42 METAP1D STK32A VPS41 CHKB TOR1A TRAPPC4 UPF3B
CBL UBE2S EPB41L2 PRKY CDK5R2 ANKRD34A ATP5PO DBH GOLGA4 KPNA3 STAU1 PKIB KLHL2 PRKCI SPG21 RBBP5 GAD2 ANKMY1 DCTN3 TRIB3 UBE2K RFWD3 MAST4 THOC6 EPHB3
DAAM1 DIXDC1 ZNF480 ACVR2A ZNF302 SRC RIPK1 SUFU PON1 AP1S1 CSNK1A1 STXBP4 ARHGEF7 PRMT7
